Disease: Leber congenital amaurosis 9
Species: Xenopus laevis
Database: Alliance of Genome Resources disease annotations
Description: A Leber congenital amaurosis that has material basis in mutation in the NMNAT1 gene on chromosome 1p36.
Identifier: DOID:0110005
Synonyms: amaurosis congenita of Leber, type 9; LCA9; Leber congenital amaurosis, type 9
Parent terms: is a autosomal recessive disease; is a Leber congenital amaurosis
Evidence codes: IEA electronic annotation

Associated genes (1):
- nmnat1.L (nicotinamide nucleotide adenylyltransferase 1 L homeolog): implicated via orthology, IEA based on NMNAT1 (Hsa)
